# tendon sheath development

Organism: Mus musculus
Source: Gene Ontology annotations
Aspect: biological process
Evidence codes: IMP mutant phenotype

The process whose specific outcome is the progression of a tendon sheath over time, from its formation to the mature structure. A tendon sheath is a layer of membrane around a tendon. It permits the tendon to move.

Genes annotated directly (1):
- Mkx (mohawk homeobox): acts upstream of or within, IMP PMID:20696843

Identifier: GO:0002932
Parent terms: is a connective tissue development; part of tendon development
